auditory system disease
Rattus norvegicus, Alliance of Genome Resources disease annotations

A sensory system disease that is characterized by auditory dysfunction located in the auditory system.

Identifier: DOID:2742
Synonyms: ear and mastoid disease; ear disease; ear diseases; otological disease; otological diseases; otologic disease
Parent terms: is a sensory system disease; is a Otorhinolaryngologic Diseases
Child terms with annotated genes: tarsal-carpal coalition syndrome (1); tympanosclerosis (3); retrocochlear disease (34); inner ear disease (338); external ear disease (1); middle ear disease (78); Congenital Microtia (11); Hearing Disorders (368); Otitis (69)
Further genes annotated only to more specific terms: 445
Evidence codes: IDA direct assay; IEA electronic annotation; IEP expression pattern; IMP mutant phenotype

Associated genes (35):
- Abat (4-aminobutyrate aminotransferase): implicated, IMP PMID:17221143
- Arc (activity-regulated cytoskeleton-associated protein): marker, IEP PMID:18524887 | implicated via orthology, IEA based on ARC (Hsa)
- Bdnf (brain-derived neurotrophic factor): marker, IEP PMID:18524887 | marker via orthology, IEA based on BDNF (Hsa)
- Edn1 (endothelin 1): implicated via orthology, IEA based on EDN1 (Hsa)
- Eftud2 (elongation factor Tu GTP binding domain containing 2): implicated via orthology, IEA based on EFTUD2 (Hsa)
- Egf (epidermal growth factor): implicated via orthology, IEA based on EGF (Hsa)
- Fdxr (ferredoxin reductase): implicated via orthology, IEA based on ARH1 (Sce)
- Fgf2 (fibroblast growth factor 2): implicated via orthology, IEA based on FGF2 (Hsa) | marker, IEP PMID:9840508; IEP PMID:20015768
- Fgfr1 (Fibroblast growth factor receptor 1): implicated, IMP PMID:21590482
- Foxc1 (forkhead box C1): implicated via orthology, IEA based on FOXC1 (Hsa)
- Fscn2 (fascin actin-bundling protein 2, retinal): implicated via orthology, IEA based on Fscn2 (Mmu)
- Gja1 (gap junction protein, alpha 1): implicated via orthology, IEA based on GJA1 (Hsa)
- Gjb2 (gap junction protein, beta 2): implicated via orthology, IEA based on GJB2 (Hsa)
- Gjb6 (gap junction protein, beta 6): implicated via orthology, IEA based on GJB6 (Hsa)
- Grin2a (glutamate ionotropic receptor NMDA type subunit 2A): marker, IEP PMID:24092407
- Hgf (hepatocyte growth factor): implicated via orthology, IEA based on HGF (Hsa)
- Hoxa2 (homeobox A2): implicated via orthology, IEA based on HOXA2 (Hsa)
- Il10 (interleukin 10): implicated, IDA PMID:22644021
- Il4r (interleukin 4 receptor): implicated via orthology, IEA based on IL4R (Hsa)
- Il6 (interleukin 6): marker, IEP PMID:24012216
- Mthfr (methylenetetrahydrofolate reductase): implicated via orthology, IEA based on MTHFR (Hsa)
- Mtr (5-methyltetrahydrofolate-homocysteine methyltransferase): implicated via orthology, IEA based on MTR (Hsa)
- Myo7a (myosin VIIA): implicated via orthology, IEA based on ck (Dme)
- Pde5a (phosphodiesterase 5A): implicated, IMP PMID:22270721
- Six1 (SIX homeobox 1): implicated via orthology, IEA based on SIX1 (Hsa)
- Slc26a5 (solute carrier family 26 member 5): implicated via orthology, IEA based on SLC26A5 (Hsa)
- Tlr2 (toll-like receptor 2): implicated via orthology, IEA based on TLR2 (Hsa)
- Tlr4 (toll-like receptor 4): implicated via orthology, IEA based on TLR4 (Hsa)
- Tlr9 (toll-like receptor 9): implicated via orthology, IEA based on TLR9 (Hsa)
- Tnf (tumor necrosis factor): marker, IEP PMID:24092407
- Ucp2 (uncoupling protein 2): marker, IEP PMID:22543089
- Ucp3 (uncoupling protein 3): marker, IEP PMID:22543089
- Ush1c (USH1 protein network component harmonin): implicated via orthology, IEA based on USH1C (Hsa)
- Vegfa (vascular endothelial growth factor A): marker, IEP PMID:20015768; IEP PMID:24012216
- Zscan10 (zinc finger and SCAN domain containing 10): implicated via orthology, IEA based on ZSCAN10 (Hsa)
